increased cardiomyocyte apoptosis
Rattus norvegicus, Rat Genome Database, Mammalian Phenotype annotations

increase in the number of cardiac muscle cells undergoing programmed cell death

Identifier: MP:0003222
Synonyms: elevated cardiac muscle cell apoptosis; elevated cardiomyocyte apoptosis; increased cardiac muscle cell apoptosis
Parent terms: is a abnormal cardiomyocyte apoptosis; is a increased apoptosis

Genes whose perturbation gives this phenotype (1):
- Ubd (ubiquitin like modifier D): PMID:29438664
